PMC9186757-aging-14-204093-s002.xlsx-GSE101685 DOWN-down-regulated Genes In GSE101685
Homo sapiens, Enrichr library Rummagene signatures

Study: PMC9186757, GSE101685
Set type: gene sets mined from supplementary tables of open-access papers
Resource: https://rummagene.com/

Labelled down (311):
AADAT, AASS, ABCA8, ACADL, ACSL1, ACSM3, ACSM5, ADAMTSL3, ADCY1, ADGRA3, ADGRG7, ADH1A, ADH1B, ADH1C, ADH4, ADRA1A, AFM, AKR1D1, ALB, ALDH1L1, ALDOB, ANGPTL1, ANK3, ANO1, ANXA10,
AOX1, APOA5, APOF, AR, ARHGEF26, ARRDC4, ART4, ASCL1, ASPA, ASPN, ATF5, AVPR1A, BBOX1, BCHE, BCO2, BGN, C1S, C6, C7, C8A, C8B, C9, CA2, CAT, CCBE1,
CCDC71L, CD14, CD1D, CD209, CD5L, CDH19, CDO1, CEBPD, CFHR3, CFHR4, CFI, CFP, CIDEB, CLEC1B, CLEC4G, CLRN3, CLTRN, CNDP1, CNTN3, COL14A1, COLEC11, CP, CPEB3, CPED1, CRHBP,
CRP, CTH, CTNNA3, CXCL1, CXCL12, CXCL14, CXCL2, CXCL3, CYP1A2, CYP26A1, CYP2A13, CYP2A6, CYP2A7, CYP2B6, CYP2C18, CYP2C19, CYP2C9, CYP2E1, CYP39A1, CYP3A43, CYP3A5, CYP4A11, CYP4A22, CYP4F3, CYP4V2,
CYP8B1, DCN, DEFB1, DEPDC7, DMGDH, DNAJC12, DNASE1L3, DPT, DUSP1, ECM1, EDNRB, EGR1, EPB41L4B, ERRFI1, ESR1, ETNPPL, EXPH5, F9, FAM13A, FAM149A, FBP1, FCGR2A, FCGR2B, FCGR2C, FCN1,
FCN2, FGB, FHL1, FMO3, FOS, FOSB, FOXO1, FST, FTCD, FYB2, G6PC1, GADD45B, GADD45G, GCH1, GHR, GLS2, GLYAT, GNMT, GPAT3, GPD1, GPM6A, GREM2, GSPT2, GSTZ1, GYS2,
HAL, HAMP, HAO2, HBB, HBD, HGF, HGFAC, HHIP, HLF, HOGA1, HP, HPD, HPGD, HPR, HPX, HSD11B1, HSD17B6, ID1, IDO2, IGF1, IGFALS, IGFBP1, IGFBP3, IL13RA2, IL1RAP,
IL33, ITGA9, ITIH4, IYD, JCHAIN, KAZN, KBTBD11, KCND3, KCNN2, KDM8, KLKB1, KMO, LCAT, LECT2, LIFR, LUM, LY6E, LYVE1, MAN1C1, MARCO, MASP1, MBL2, MBNL2, MCC, MFAP3L,
MFSD2A, MME, MOGAT2, MRC1, MRO, MROH2A, MS4A6A, MS4A6E, MT1X, MT2A, MYO10, N4BP2L1, NAMPT, NAT1, NAT2, NPC1L1, NPY1R, NR1I2, NR3C2, NTN4, OAT, OGDHL, OIT3, OLFML3, PBLD,
PCK1, PDE11A, PDGFRA, PDK4, PDLIM5, PGLYRP2, PLAC8, PLG, PLPP3, PPARGC1A, PRG4, PZP, RBMS3, RCAN1, RCL1, RDH16, RELN, RETREG1, RIPOR3, RND3, RNF125, RORA, RSPO3, S100A8, SAMD5,
SDS, SERPINC1, SERPINE1, SLC10A1, SLC13A5, SLC1A1, SLC1A2, SLC22A1, SLC25A18, SLC25A47, SLC27A5, SLC38A2, SLC38A4, SLC3A1, SLC46A3, SLC4A4, SLC7A2, SLC9B2, SLCO1B1, SLCO1B3, SLCO1B7, SOCS2, SORBS2, SORL1, SOX6,
SPART, SPIDR, SPP2, SRD5A1, SRD5A2, SRPX, ST3GAL6, STAB2, STEAP3, STEAP4, SULT1E1, SYNPO2, TAT, TCIM, TDO2, TENM1, TFPI2, THBS1, THRSP, TIMD4, TMEM47, TRPM8, TSLP, TTC36, TTR,
TUBE1, UGP2, UPB1, UPP2, VIPR1, VNN1, WDR72, XDH, ZBTB16, ZGPAT, ZNF385B
